Organism: Homo sapiens
Source: miEAA, miRPathDB Reactome mature

microRNAs (1):
- hsa-miR-335-5p

microRNA set: Olfactory Signaling Pathway
